# ITP metabolic process

Organism: Rattus norvegicus
Source: Gene Ontology annotations
Aspect: biological process
Evidence codes: IEA electronic annotation; ISO sequence orthology

The chemical reactions and pathways involving ITP, inosine triphosphate.

Genes annotated directly (1):
- Ak3 (adenylate kinase 3): involved in, IEA; ISO

Further genes annotated to more specific terms (3):
Itpa Nme1 Nme2

Identifier: GO:0046041
Synonyms: ITP metabolism
Parent terms: is a nucleoside triphosphate metabolic process; is a purine ribonucleotide metabolic process; is a purine ribonucleoside triphosphate metabolic process
Child terms with annotated genes: ITP catabolic process (1); ITP biosynthetic process (2)
